Organism: Homo sapiens
Source: Probes & Drugs

Targets (4):
- BCR (BCR activator of RhoGEF and GTPase): cellular pActivity 7.76
- ABL1 (ABL proto-oncogene 1, non-receptor tyrosine kinase): inhibitor; biochemical pActivity 8.92; drug target
- KIT (KIT proto-oncogene, receptor tyrosine kinase): inhibitor; biochemical pActivity 6.18
- PDGFRB (platelet derived growth factor receptor beta): inhibitor; biochemical pActivity 6.51

Compound: Flumatinib
